Organism: Homo sapiens
Source: ChIP-Atlas target genes
Method: ChIP-seq peaks within 1 kb of the transcription start site, averaged over public experiments; at most 1,000 genes are listed

Genes ranked by mean peak score (4):
MTRNR2L2 MTRNR2L8 RGPD2 RGPD1

Factor: ABI1 (abl interactor 1)
